Activation of kainate receptors upon glutamate binding
Homo sapiens, miEAA, miRPathDB Reactome mature

microRNAs (4):
hsa-miR-1287-5p, hsa-miR-493-3p, hsa-miR-6816-3p, hsa-miR-8080
